ABplpppapa
Caenorhabditis elegans, WormBase anatomy annotations

embryonic cell

Identifier: WBbt:0006488
Parent terms: is a embryonic cell

Genes expressed here (8):
- myrf-2 (Myelin regulatory factor homolog 2, N-terminal): WBPaper00040986
- ten-1 (EGF-like domain-containing protein;Teneurin-1;Tox-GHH domain-containing protein): WBPaper00025239 | enriched, WBPaper00061340
- hcp-3 (Histone H3-like centromeric protein hcp-3): enriched, WBPaper00061340 | uncertain, WBPaper00005281
- elt-6 (Transcription factor elt-6): WBPaper00004833
- cep-1 (Transcription factor cep-1): WBPaper00040986
- pal-1 (Homeobox protein pal-1): WBPaper00040986 | enriched, WBPaper00061340
- nhr-25 (Nuclear hormone receptor family member nhr-25): WBPaper00040986 | enriched, WBPaper00061340
- egl-18 (Putative transcription factor egl-18): WBPaper00004833

Genes expressed here: enriched, WBPaper00061340 (295):
abhd-14, enu-3.1, serp-1.1, dnj-22, fntb-1, bus-6, trul-1, C01G10.10, F10E9.7, cyb-3, pkc-3, F54H12.5, sma-1, C08H9.16, sec-61.B, swt-5, evl-18, dcr-1, Y69H2.10, T24C4.2, glit-1, DC2.5, mig-2, C39B5.2, mps-1,
Y39G10AR.32, ivph-3, srh-35, sex-1, mboa-3, T25B2.1, atz-1, srh-33, srlf-31, Y37A1A.4, tag-151, ceh-99, attf-4, C01G6.3, gcna-1, lir-1, F53B3.5, cdc-48.1, dpy-11, C16B8.4, swsn-4, egl-1, duxl-1, sas-7, T13G4.1,
irx-1, arrd-23, his-72, pdi-2, C02F12.8, lnp-1, sup-26, mom-2, ajm-1, C08B11.9, klp-12, Y18H1A.15, C30G12.6, cdk-4, dcap-1, F56A8.9, tir-1, R03H10.2, erd-2.1, pmr-1, knl-2, hasp-1, T23G5.3, ifbp-1, T28B8.1,
srr-9, imp-2, sym-1, C01G10.9, F54D5.5, cpg-24, ret-1, sec-61.A, cpf-1, sdc-2, T05H4.11, lron-11, C35E7.5, T23B3.2, npp-3, tsp-9, ced-9, aspm-1, let-653, Y51H7C.15, pnk-4, che-14, col-141, H01M10.1, bed-2,
sym-2, sptf-3, acly-1, hrpa-1, eat-17, cdc-25.2, T22C1.5, Y48G1BL.8, tcl-2, C14B1.2, F36H5.8, gpch-1, suf-1, lin-26, egc-3, rnr-1, hmg-1.1, col-142, kbp-4, mig-14, fbxb-100, W06D4.3, T22B7.4, C09F9.1, trap-4,
klp-19, ham-2, adt-2, asp-14, smu-1, cki-2, unc-6, mnk-1, urb-1, fzr-1, let-23, kle-2, Y46G5A.7, cyb-1, Y51H4A.1, T13G4.4, smrn-1, F35D2.3, gon-4, T05E12.8, trap-3, kal-1, inx-3, cht-1, sto-1,
C25F6.1, F44F1.4, larp-5, let-4, crn-3, ZK512.1, C09F9.2, T01G1.4, rab-33, nhr-120, C06E7.4, Y47G6A.3, F36H5.13, cya-1, fbxa-120, afd-1, K09B3.1, cpt-6, ceh-37, fah-1, polk-1, ceh-43, trap-1, F53E4.1, dpm-3,
K01A2.4, rnr-2, citk-2, ZC513.3, Y106G6H.14, sas-5, nhr-203, haao-1, ttc-17, bath-10, fbxb-15, inx-2, ham-1, trap-2, fcd-2, smc-4, Y82E9BR.1, rfc-3, clc-8, rei-1, fbn-1, cle-1, Y65A5A.1, rhi-1, rig-5,
gtnt-49, spd-1, nex-2, dhs-27, htz-1, hil-2, F53C3.7, plk-1, fbxc-40, T25G12.11, T28C6.10, T20F5.6, K08H2.3, tsp-21, ctf-18, wshc-5, F18H3.1, nhr-123, Y75B8A.18, dlg-1, lact-5, cutl-29, nsy-1, sec-61.G, Y43F8B.2,
bath-9, idh-1, F39F10.3, vav-1, gpn-1, srh-34, ntl-9, par-3, T09B9.1, Y41G9A.5, plag-15, fbxl-5, Y82E9BR.17, Y51A2D.21, cgef-1, ncam-1, fan-1, Y64G10A.7, cdk-1, ogt-1, prdx-2, Y37E3.30, lit-1, F23B12.4, dep-1,
F40G9.6, M02H5.8, enu-3.2, let-607, lon-2, tram-1, wrt-10, fbxb-101, npp-6, C07D10.5, del-4, citk-1, K02B7.3, frm-7, nob-1, F52A8.1, her-1, igcm-3, ssup-72, die-1, ztf-29, F57G12.1, his-24, srab-11, F26A1.7,
F22E5.7, Y41D4A.3, nhr-44, toh-1, H12D21.10, Y48G8AL.7, mfsd-10, F39F10.4, sptf-1, let-418, Y22D7AL.6, ncx-3, tmem-39, F23F1.4, fbxb-10, clc-7, ztf-6, rho-1, cutl-25, cyn-5
